Organism: Canis lupus familiaris
Source: Gene Ontology annotations
Aspect: molecular function
Evidence codes: IBA biological aspect of ancestor; IEA electronic annotation

Genes annotated directly (2):
- FOLH1B (folate hydrolase 1B): enables, IBA; IEA
- NAALAD2 (N-acetylated alpha-linked acidic dipeptidase 2): enables, IBA; IEA

Genes annotated directly: enables, IEA (11):
NAALADL1, CPB2, CPA3, CPE, CPB1, CPA2, CPN1, ACE2, CPA6, CTSA, CPZ

Further genes annotated to more specific terms (23):
- ACE (angiotensin I converting enzyme)
- AGBL1
- AGBL2
- AGBL3
- AGBL5
- AGTPBP1
- BEND5
- CPA1
- CPA4
- CPA5
- CPD
- CPM
- CPO
- CPVL
- CPXM1
- CPXM2
- CTSZ (cathepsin Z)
- MATCAP1
- MINDY1 (MINDY lysine 48 deubiquitinase 1)
- MINDY2 (MINDY lysine 48 deubiquitinase 2)
- PRCP (prolylcarboxypeptidase)
- SCPEP1
- VASH1 (vasohibin 1)

GO term: carboxypeptidase activity
Catalysis of the hydrolysis of a single C-terminal amino acid residue from a polypeptide chain.
Identifier: GO:0004180
Parent terms: is a exopeptidase activity
Child terms with annotated genes: metallocarboxypeptidase activity (29); serine-type carboxypeptidase activity (4); cysteine-type carboxypeptidase activity (3)
